Organism: Homo sapiens
Source: Probes & Drugs

Targets (58):
- ACHE (acetylcholinesterase (Yt blood group)): biochemical pActivity 4.2
- ATAD2 (ATPase family AAA domain containing 2): biochemical pActivity 4.52
- ATAD2B (ATPase family AAA domain containing 2B): biochemical pActivity 4.6
- BAZ2A (bromodomain adjacent to zinc finger domain 2A): biochemical pActivity 4.52
- BAZ2B (bromodomain adjacent to zinc finger domain 2B): biochemical pActivity 4.52
- BPTF (bromodomain PHD finger transcription factor): biochemical pActivity 4.52
- BRD1 (bromodomain containing 1): biochemical pActivity 4.52
- BRD2 (bromodomain containing 2): inhibitor; biochemical pActivity 7.1
- BRD3 (bromodomain containing 3): inhibitor; biochemical pActivity 7.39; cellular pActivity 7.0
- BRD4 (bromodomain containing 4): inhibitor; biochemical pActivity 7.39; cellular pActivity 7.0
- BRD7 (bromodomain containing 7): biochemical pActivity 4.52
- BRD9 (bromodomain containing 9): biochemical pActivity 4.52
- BRDT (bromodomain testis associated): inhibitor; biochemical pActivity 6.8; cellular pActivity 7.3
- BRPF1 (bromodomain and PHD finger containing 1): biochemical pActivity 4.82
- BRPF3 (bromodomain and PHD finger containing 3): biochemical pActivity 4.52
- BRWD1 (bromodomain and WD repeat domain containing 1): biochemical pActivity 4.52
- CCL2 (C-C motif chemokine ligand 2): biochemical pActivity 6.8; cellular pActivity 7.4
- CECR2 (CECR2 histone acetyl-lysine reader): biochemical pActivity 4.52
- CHRM2 (cholinergic receptor muscarinic 2): biochemical pActivity 5.0
- CHRNA1 (cholinergic receptor nicotinic alpha 1 subunit): biochemical pActivity 6.0
- CREBBP (CREB binding lysine acetyltransferase): biochemical pActivity 5.42
- CYP3A4 (cytochrome P450 family 3 subfamily A member 4): biochemical pActivity 5.6
- DRD2 (dopamine receptor D2): biochemical pActivity 5.5
- DRD3 (dopamine receptor D3): biochemical pActivity 6.35
- DRD4 (dopamine receptor D4): biochemical pActivity 6.08
- EP300 (EP300 lysine acetyltransferase): biochemical pActivity 5.24
- GABRA1 (gamma-aminobutyric acid type A receptor subunit alpha1): biochemical pActivity 5.78
- GABRA2 (gamma-aminobutyric acid type A receptor subunit alpha2): biochemical pActivity 5.78
- GABRA3 (gamma-aminobutyric acid type A receptor subunit alpha3): biochemical pActivity 5.78
- GABRA4 (gamma-aminobutyric acid type A receptor subunit alpha4): biochemical pActivity 5.78
- GABRA5 (gamma-aminobutyric acid type A receptor subunit alpha5): biochemical pActivity 5.78
- GABRA6 (gamma-aminobutyric acid type A receptor subunit alpha6): biochemical pActivity 5.78
- GABRB1 (gamma-aminobutyric acid type A receptor subunit beta1): biochemical pActivity 5.78
- GABRB2 (gamma-aminobutyric acid type A receptor subunit beta2): biochemical pActivity 5.78
- GABRB3 (gamma-aminobutyric acid type A receptor subunit beta3): biochemical pActivity 5.78
- GABRD (gamma-aminobutyric acid type A receptor subunit delta): biochemical pActivity 5.78
- GABRE (gamma-aminobutyric acid type A receptor subunit epsilon): biochemical pActivity 5.78
- GABRG1 (gamma-aminobutyric acid type A receptor subunit gamma1): biochemical pActivity 5.78
- GABRG2 (gamma-aminobutyric acid type A receptor subunit gamma2): biochemical pActivity 5.78
- GABRG3 (gamma-aminobutyric acid type A receptor subunit gamma3): biochemical pActivity 5.78
- GABRP (gamma-aminobutyric acid type A receptor subunit pi): biochemical pActivity 5.78
- GABRQ (gamma-aminobutyric acid type A receptor subunit theta): biochemical pActivity 5.78
- HTR3A (5-hydroxytryptamine receptor 3A): biochemical pActivity 5.35
- KAT2A (lysine acetyltransferase 2A): biochemical pActivity 4.52
- KAT2B (lysine acetyltransferase 2B): biochemical pActivity 4.48
- KCNH2 (potassium voltage-gated channel subfamily H member 2): biochemical pActivity 4.4
- MAOB (monoamine oxidase B): biochemical pActivity 4.1
- PBRM1 (polybromo 1): biochemical pActivity 4.53
- PDE4B (phosphodiesterase 4B): biochemical pActivity 4.4
- SCN5A (sodium voltage-gated channel alpha subunit 5): biochemical pActivity 4.3
- SLC6A2 (solute carrier family 6 member 2): biochemical pActivity 4.7
- SLC6A4 (solute carrier family 6 member 4): biochemical pActivity 4.4
- SLCO1B1 (solute carrier organic anion transporter family member 1B1): biochemical pActivity 4.4
- SMARCA2 (SWI/SNF related BAF chromatin remodeling complex subunit ATPase 2): biochemical pActivity 4.52
- TAF1 (TATA-box binding protein associated factor 1): biochemical pActivity 4.52
- TAF1L (TATA-box binding protein associated factor 1 like): biochemical pActivity 4.52
- TRIM24 (tripartite motif containing 24): biochemical pActivity 4.52
- TRIM33 (tripartite motif containing 33): biochemical pActivity 4.52

Compound: iBET-BD1
